Elf1 (E74 like ETS transcription factor 1)
Mus musculus, RegNetwork

Targets (5):
- Dntt (deoxynucleotidyltransferase, terminal)
- Jak2 (Janus kinase 2)
- Foxp3 (forkhead box P3)
- Srf (serum response factor)
- Lat (linker for activation of T cells)
